# nucleic acid-templated transcription (GO:0097659)

Organism: Danio rerio
Source: FishEnrichr library GO Biological Process 2018
Set type: genes annotated to a Gene Ontology biological process

Genes (17):
- ash2l (ash2 like, histone lysine methyltransferase complex subunit)
- esrra (estrogen related receptor alpha)
- esrrd (estrogen-related receptor delta)
- esrrga (estrogen related receptor gamma a)
- ilf2 (interleukin enhancer binding factor 2)
- mafk (MAF bZIP transcription factor K)
- mef2ca (myocyte enhancer factor 2ca)
- mef2cb (myocyte enhancer factor 2cb)
- mitfa (melanocyte inducing transcription factor a)
- mitfb (melanocyte inducing transcription factor b)
- nr1i2 (nuclear receptor subfamily 1, group I, member 2)
- nr5a1a (nuclear receptor subfamily 5, group A, member 1a)
- rfx3 (regulatory factor X, 3 (influences HLA class II expression))
- swt1 (SWT1 RNA endoribonuclease homolog)
- tbx5a (T-box transcription factor 5a)
- tfe3a (transcription factor binding to IGHM enhancer 3a)
- vdra (vitamin D receptor a)
